Organism: Candida parapsilosis CDC317
Source: Gene Ontology annotations
Aspect: molecular function
Evidence codes: IEA electronic annotation

Genes annotated directly (3):
- CPAR2_302570 (glucose-6-phosphate 1-epimerase): enables, IEA
- CPAR2_808510 (uncharacterized protein): enables, IEA
- GAL10 (bifunctional UDP-glucose 4-epimerase/aldose 1-epimerase): enables, IEA

Further genes annotated to more specific terms (43):
- CDC54 (MCM DNA helicase complex subunit)
- HMI1 (ATP-dependent 3'-5' DNA helicase)
- SKI2 (SKI complex RNA helicase subunit)
- MCM6 (MCM DNA helicase complex subunit)
- CPAR2_204820 (RNA helicase)
- MPH1 (3'-5' DNA helicase)
- NAM7 (ATP-dependent RNA helicase)
- KAR3 (Kar3p)
- YCG1 (condensin subunit)
- SMC2 (condensin subunit)
- PGM2 (phosphoglucomutase)
- CPAR2_807930 (phosphoribomutase)
- GPM1 (phosphoglycerate mutase)
- CPAR2_407620
- CPAR2_208840 (ATP-dependent 5'-3' DNA helicase)
- RAD3 (TFIIH/NER complex ATP-dependent 5'-3' DNA helicase subunit)
- CPAR2_405390 (putative ATP-dependent RNA helicase)
- PIF1 (DNA helicase)
- CPAR2_405610 (DNA helicase)
- AGM1 (phosphoacetylglucosamine mutase)
- CPAR2_300170 (ribulose-phosphate 3-epimerase)
- CPAR2_208710 (uncharacterized protein)
- DNA2 (bifunctional ATP-dependent DNA helicase/ssDNA endodeoxyribonuclease)
- GPM2 (Gpm2p)
- SMC4 (condensin subunit)
- PHA2 (prephenate dehydratase)
- TRP3 (bifunctional anthranilate synthase/indole-3-glycerol-phosphate synthase)
- MYO1 (myosin 1)
- CPAR2_106730 (uncharacterized protein)
- CPAR2_213880 (uncharacterized protein)
- CPAR2_703690 (ATP-dependent RNA helicase)
- ERG7 (lanosterol synthase)
- SGS1 (ATP-dependent DNA helicase)
- CDC47 (DNA replication licensing factor MCM7)
- CYP5
- TIF11 (Tif11p)
- SEN1 (putative DNA/RNA helicase)
- CPAR2_503500 (uncharacterized protein)
- KIP2 (Kip2p)
- CPAR2_101980 (uncharacterized protein)
- SPO11 (Spo11p)
- KIP3 (tubulin-dependent ATPase)
- CPAR2_807870 (uncharacterized protein)

GO term: isomerase activity
Catalysis of the geometric or structural changes within one molecule. Isomerase is the systematic name for any enzyme of EC class 5.
Identifier: GO:0016853
Parent terms: is a catalytic activity
Child terms with annotated genes: racemase and epimerase activity (1); cis-trans isomerase activity (3); intramolecular oxidoreductase activity (2); intramolecular transferase activity (8); intramolecular lyase activity (1); macromolecular conformation isomerase activity (28)
